interstitial lung disease
Xenopus tropicalis, Alliance of Genome Resources disease annotations

A lung disease that is characterized by inflammation and altered lung interstitium compromising pulmonary function and often has symptom shortness of breath, dyspnea, and/or cough.

Identifier: DOID:3082
Synonyms: alveolitis; diffuse parenchymal lung diseases; ILD; interstitial lung diseases; interstitial pneumonia; interstitial pneumonias
Parent terms: is a connective tissue disease; is a lung disease
Child terms with annotated genes: desquamative interstitial pneumonia (1); interstitial lung disease 1 (1); interstitial lung disease 2 (2); autoimmune interstitial lung, joint, and kidney disease (1); pneumoconiosis (59); granulomatosis with polyangiitis (10); pulmonary sarcoidosis (55); Langerhans-cell histiocytosis (1); idiopathic interstitial pneumonia (8); bronchiolitis obliterans (17); pulmonary fibrosis (120); extrinsic allergic alveolitis (17); Goodpasture syndrome (37)
Evidence codes: IEA electronic annotation

Associated genes (59):
- il18 (interleukin 18 gene 1): marker via orthology, IEA based on IL18 (Hsa), Il18 (Rno)
- LOC100492966 (A.superbus venom factor 1): marker via orthology, IEA based on C3 (Hsa)
- tnf (tumor necrosis factor): implicated via orthology, IEA based on TNF (Hsa)
- LOC100497914 (complement C3): marker via orthology, IEA based on C3 (Hsa)
- tgfb1 (transforming growth factor beta 1): implicated via orthology, IEA based on TGFB1 (Hsa); IEA based on Tgfb1 (Rno) | marker via orthology, IEA based on TGFB1 (Hsa), Tgfb1 (Rno)
- hgf (hepatocyte growth factor): implicated via orthology, IEA based on HGF (Hsa)
- LOC100496055 (pulmonary surfactant-associated protein D): marker via orthology, IEA based on SFTPD (Hsa)
- epx (eosinophil peroxidase): marker via orthology, IEA based on MPO (Hsa)
- LOC101734099 (complement C3): marker via orthology, IEA based on C3 (Hsa)
- c3 (complement C3): marker via orthology, IEA based on C3 (Hsa)
- hmox1 (heme oxygenase 1): marker via orthology, IEA based on HMOX1 (Hsa)
- il17rc (interleukin 17 receptor C): marker via orthology, IEA based on IL17RC (Hsa)
- cblb (Cbl proto-oncogene B, E3 ubiquitin protein ligase): implicated via orthology, IEA based on CBLB (Hsa)
- mif (macrophage migration inhibitory factor): implicated via orthology, IEA based on MIF (Hsa)
- atm (ATM serine/threonine kinase): implicated via orthology, IEA based on ATM (Hsa)
- ccr2 (chemokine (C-C motif) receptor 2): marker via orthology, IEA based on CCR2 (Hsa); IEA based on CCR5 (Hsa)
- arc3 (amphibian RCA protein 3): marker via orthology, IEA based on C4BPA (Hsa)
- bdnf (brain-derived neurotrophic factor): marker via orthology, IEA based on BDNF (Hsa)
- smad3 (SMAD family member 3): marker via orthology, IEA based on Smad3 (Rno)
- cxcl9 (C-X-C motif chemokine ligand 9): marker via orthology, IEA based on CXCL10 (Hsa)
- il6 (interleukin 6): marker via orthology, IEA based on Il6 (Rno)
- ap3b1 (adaptor related protein complex 3 subunit beta 1): implicated via orthology, IEA based on AP3B1 (Hsa)
- kit (KIT proto-oncogene receptor tyrosine kinase): marker via orthology, IEA based on KIT (Hsa)
- mpo (myeloperoxidase): marker via orthology, IEA based on MPO (Hsa)
- abca3 (ATP binding cassette subfamily A member 3): implicated via orthology, IEA based on ABCA3 (Hsa)
- sftpc (surfactant, pulmonary-associated protein C): marker via orthology, IEA based on SFTPC (Hsa) | implicated via orthology, IEA based on SFTPC (Hsa); IEA based on SFTPC (Hsa), Sftpc (Mmu)
- tlr9 (toll like receptor 9): marker via orthology, IEA based on TLR9 (Hsa)
- hbg2 (hemoglobin subunit gamma 2): implicated via orthology, IEA based on HBB (Hsa)
- ctss (cathepsin S): marker via orthology, IEA based on CTSS (Hsa)
- muc1 (mucin 1, cell surface associated): marker via orthology, IEA based on MUC1 (Hsa)
- hbe1.2 (hemoglobin subunit epsilon gene 2): implicated via orthology, IEA based on HBB (Hsa)
- alox5 (arachidonate 5-lipoxygenase): implicated via orthology, IEA based on Alox5 (Rno)
- nos3 (nitric oxide synthase 3): implicated via orthology, IEA based on NOS3 (Hsa)
- il4r (interleukin 4 receptor): implicated via orthology, IEA based on IL4R (Hsa)
- sftpb (surfactant, pulmonary-associated protein B): implicated via orthology, IEA based on SFTPB (Hsa)
- c4bpa.2 (complement component 4 binding protein alpha gen 2): marker via orthology, IEA based on C4BPA (Hsa)
- ctsg (cathepsin G): marker via orthology, IEA based on CMA1 (Hsa)
- LOC108646250 (complement C3): marker via orthology, IEA based on C3 (Hsa)
- il1b (interleukin 1 beta): marker via orthology, IEA based on Il1b (Rno)
- LOC105948365 (uncharacterized LOC105948365): implicated via orthology, IEA based on IL4R (Hsa)
- hbe1 (hemoglobin subunit epsilon 1): implicated via orthology, IEA based on HBB (Hsa)
- ngf (nerve growth factor): marker via orthology, IEA based on NGF (Hsa)
- cxcl10 (C-X-C motif chemokine ligand 10): marker via orthology, IEA based on CXCL10 (Hsa)
- serpine1 (serpin peptidase inhibitor, clade E (nexin, plasminogen activator inhibitor type 1), member 1): implicated via orthology, IEA based on SERPINE1 (Hsa)
- nos2 (nitric oxide synthase 2): marker via orthology, IEA based on NOS2 (Hsa)
- LOC105946938 (interleukin-1 beta-like): marker via orthology, IEA based on Il1b (Rno)
- vtn (vitronectin): marker via orthology, IEA based on VTN (Hsa)
- LOC100497762 (complement C3): marker via orthology, IEA based on C3 (Hsa)
- LOC101735171 (hemoglobin subunit beta-2): implicated via orthology, IEA based on HBB (Hsa)
- XB5745823 (uncharacterized XB5745823): implicated via orthology, IEA based on HBB (Hsa)
- ccn2 (cellular communication network factor 2): marker via orthology, IEA based on Ccn2 (Rno)
- XB5952892 (uncharacterized XB5952892): marker via orthology, IEA based on SFTPD (Hsa)
- LOC100492134 (complement C3): marker via orthology, IEA based on C3 (Hsa)
- nr3c1 (nuclear receptor subfamily 3 group C member 1): marker via orthology, IEA based on NR3C1 (Hsa)
- LOC100491968 (complement C3): marker via orthology, IEA based on C3 (Hsa)
- c4bpa (complement component 4 binding protein, alpha): marker via orthology, IEA based on C4BPA (Hsa)
- LOC100496716 (interleukin-18): marker via orthology, IEA based on IL18 (Hsa), Il18 (Rno)
- sftpa (surfactant, pulmonary-associated protein A): marker via orthology, IEA based on SFTPA1 (Hsa)
- mmp9.2 (matrix metallopeptidase 9 gene 2): marker via orthology, IEA based on MMP9 (Hsa)

Further genes annotated to more specific terms (195):
LOC100491571, LOC100490971, tert, LOC101730710, syk, cysltr1, ada, nfe2l2, LOC105945166, f3, anxa1, LOC105946059, kif3a, fosl2, XB5763442, cyba, prkcb, serpine2, mapk14, btnl8, copa, parp1, stat1, col1a2, smad2,
mtor, LOC100492907, LOC100491214, LOC100495215, LOC116406858, ephx1, LOC100490385, slc40a1, nkx2-5, slit2, ccl5, LOC101734865, LOC100485927, fgfr2, hspd1, muc5ac, hspa1b, rapgef1, vip, tlr2, ctla4, cat, apcs.2, braf, anxa1.3,
rora, mbl2, notch1, cd80, dusp1, cflar, LOC101733623, LOC100496798, cd36l, ntrk1, ptgs2, mmp14, crp.1, ccl4, keap1, ace, cat.3, brd4, bcl2, smad4, cat.2, stat3, smad6, tnc, lta,
foxp3, pot1, abo.2, tgfbr2, igf1, LOC100491547, mmp1, mhc2-dab, nedd4l, ntrk2, LOC100491742, chrm3, LOC100497039, cdh1, cxcl2, arg1, b3gat1, ift88, gc, egr1, igfbp5, LOC100485074, twist1, prtn3, LOC100495470,
LOC108644500, LOC100491908, egfr, pdcd1, cd40lg, akt1, hsp70, cxcl12, bax, LOC100494743, cdh3, mapk8, hnrnpa3, LOC100494525, LOC101733514, setd2, LOC100495695, vegfa, ccr7, hsp90aa1, bad, ccl19, ccl14, hba1, cxcl8b.2,
marco, LOC101733331, itga4, LOC100496876, ccr8, LOC100489735, pdgfra, cd86, LOC101731430, arpc2, edn1, xcl1, LOC116406760, abo, ehmt2, XB5857568, gstm1, eln1, crp.2, agtr1, clu, LOC100485233, LOC108647333, tgfa, cxcl8a,
tnfrsf1a, timp1, mmp13l, crlf2, cxcl8a.2, hspa1l, LOC100497748, LOC101733573, LOC100494903, il18r1, agt, LOC100492409, csf1r, ada.2, cxcr3.2, hsp90ab1, apoa1, rtel1, cd36, vegfb, ep300, stat3.2, LOC101731445, mfn2, jag1,
LOC100497195, ptk2b, selp, abo.4, dnm1l, col1a1, ddr1, cftr, il10, vwf, thbd, apcs.3, ntf3, LOC116406860, LOC105946710, gch1, mapt, tap1, btn2a1, top2a
